Organism: Homo sapiens
Source: Harmonizome dataset HMDB Metabolites of Enzymes
Set type: metabolite
Association: protein-metabolite associations by manual literature curation
Measurement: association by literature curation

Genes (34):
APOA1, APOA4, APOA5, APOB, APOC3, APOE, CD36, CEL, CES1, CETP, CPT1A, CPT1B, CPT2, DGAT1, DGAT2, LIPA, LIPC, LIPE, LIPF, LIPG, LPL, MGLL, MOGAT1, MOGAT2, MOGAT3,
MTTP, P4HB, PLB1, PNLIP, PNLIPRP1, PNLIPRP2, PNPLA3, PNPLA4, SLC27A1

Gene list: TG(20:1(11Z)/18:4(6Z,9Z,12Z,15Z)/18:2(9Z,12Z))
Link: http://www.hmdb.ca/metabolites/HMDB50760
